SOX14 (SRY-box transcription factor 14)
Homo sapiens, ChEA3 tissue library, lymphatic

Content: genes co-expressed with the factor in samples of this tissue

Co-expressed genes (299):
CTC-339O9.2, SLC39A2, CTD-2269E23.3, RP11-601H16.1, FREM2, GUCA2A, HAVCR1, GPR15LG, KRT20, DHRS2, PRLR, AL022344.2, CRH, S100G, FAHD2P1, RP11-84C10.1, CYCSP6, PTPRR, AP000705.6, RP11-138C24.2, ACE2, FZD5, RP11-42L13.3, TDRD1, AC008132.14,
PLA2G2F, CST6, PCDH10, HOXA13, CHIAP3, RP3-377O6.2, PSORS1C2, HYAL6P, MBNL3, CYP2J2, ASIC5, MAGEA5P, RP11-643A5.1, ADGRF4, AC091492.2, ZNF486, SACK1B, RP11-557C9.1, RP11-100E13.3, ZNF619P1, RP11-959I15.1, RP11-536C10.26, HMGCS2, SP6, UPK1B,
MYCL, ATG3P1, NIPA2P2, ELF5, CYP4Z2P, CHCHD3P2, DLGAP1, TOX3, TRIM33, ANGPT4, RP11-42L13.2, PADI3, SCNN1G, RP11-143H17.1, AMOT, ACOX1, RP11-30B1.1, RPL7L1P2, FERMT1, CTD-2299E8.1, CTC-559E9.13, PSCA, GRHL1, RP4-591B8.3, NBPF22P,
CEACAMP5, C7orf33, BMP3, DENND4C, NIPAL1, FAM8A4P, VSIG2, CTD-2138O14.1, SKP2, NEBL, RP11-56H7.2, NOP56P2, PPARG, ACER2, NF1P11, IGFBP3, RP11-472F14.4, GFPT1, CFAP47, NPPB, RP11-184J23.2, VGLL1, ADAM10, UPK3A, TMEM229A,
NFYAP1, MAGEA8, BNIP3P24, PTPRM, PLEKHG6, SOWAHB, PKHD1, SLC7A15P, RP11-288C17.3, SLC38A4, RP11-98E6.1, NF1P4, SLC30A2, ISM2, CERS3, TRHDE, AC024067.1, RP13-157F18.2, FMO9P, GRHL3, CTD-2542C24.14, FSCB, RP11-288C17.1, RP11-1217F2.22, HCAR1,
ATP12A, RP11-108N13.1, DPRX, OR7E4P, NECTIN4, IGSF3, KCNK5, LRRC19, FXYD3, SLC11A2, RP5-862P8.2, CTB-167G5.6, NET1, CDCA4P4, RP5-1173P7.1, SPAM1, HSPD1P6, CCNYL2, MRPL57P1, SEPTIN8, CIMAP3, TMEM45B, MORF4L1P7, OLR1, RPS20P23,
PKD1L1, BNIP3P16, DNMT3B, R3HDM2P1, CDH1, RP11-611O2.6, MTND1P21, GLDC, SPINT1, PITX2, QSER1, RP11-614F17.1, NHLH2, RPL7P29, CTD-2533G20.1, LSP1P3, SYTL5, HSD3B1, CD24, PPM1H, CD46, MAN1A2, RPL31P20, RP11-407N17.3, SYT16,
ZNF732, TOMM34, HMGB1P16, SOWAHC, FLRT3, ZNF91, EDA2R, AXDND1, GATM, AMMECR1LP1, SLC52A3, AC009310.1, MED15P1, GPR78, NPY4R2, AC000041.8, MIA2, EVPL, AC005229.5, AP001425.14, ERBB3, NHERF4, AC104451.2, SUMO2P2, HSPE1P11,
PGCKA1, MKRN5P, PTPN20CP, CGN, DNAJC3, C1QTNF3, PPP1R3C, ELF3, GABRE, CHIA, OR7E62P, BSNDP1, NDUFS5P4, ARF1P3, MDM2, SMARCA1, GUSBP12, ITGB6, TASOR2, SLC23A2, GPLD1, SLC5A3, ARID3A, UNC13C, UGGT2,
RPL5P16, RP11-777B9.5, PM20D1, CPAMD8, PEX13, GPAM, BICDL2, TFRC, FAT1, CTD-2046J7.1, KB-1073A2.1, MDFI, PTPN21, LIPG, MTND4P4, RP4-789D17.4, FGFR3, GAREM1, MIX23P3, ST13P14, UQCRHP2, F11R, RP11-174N3.4, VGLL3, DSCR4,
RP11-399K21.5, NECTIN1, ATP7B, ANO6, FYTTD1P1, UPK3B, BRINP2, RP11-575G13.2, BAMBI, PLS1, NDUFS5P1, RPL17P35, NIPAL4, MNS1, PPP6R3, MRGPRX1, VEGFA, LAMA1, TUFT1, REN, RALBP1, DAPK1, TBX3, THBS2, RP11-684B2.5,
NUDT19P5, RP11-384L8.2, CLDN4, NF1, KRT24, SPTSSB, LRATD1, ARSDP1, ENTPD5, CDS1, STS, SPINK1, OR5AC4P, FAM3B, HS3ST5, MTCO3P35, KRTAP8-3P, PRSS22, FNDC3B, ACKR2, RP11-1059L18.1, TMEM97, AP000705.8, MTCO1P5
